# FAT10 activating enzyme activity

Organism: Rattus norvegicus
Source: Gene Ontology annotations
Aspect: molecular function
Evidence codes: IBA biological aspect of ancestor; IEA electronic annotation; ISO sequence orthology

Catalysis of the activation of the small ubiquitin-related modifier FAT10, through the formation of an ATP-dependent high-energy thiolester bond.

Genes annotated directly (1):
- Uba6 (ubiquitin-like modifier activating enzyme 6): enables, IBA; IEA; ISO

Identifier: GO:0019780
Parent terms: is a ubiquitin-like modifier activating enzyme activity
